# BAZ2A human tf ARCHS4 coexpression

Organism: Homo sapiens
Source: Enrichr library ARCHS4 TFs Coexp
Set type: genes whose expression correlates most with the named gene across public RNA-seq samples
Resource: http://amp.pharm.mssm.edu/archs4

Genes (299):
CYTH1, SIN3B, MCM3AP, ABCA7, PRRC2B, USP7, PPTC7, HNRNPUL2-BSCL2, MEN1, KMT2B, CDK12, MKNK2, PITPNM1, FAM53B, OGT, PPP1R9B, PBX2, NDOR1, DCAF15, ZNF592, WDR26, SUN2, RP11-488L18.4, PTPN23, MAML1,
ZBTB7B, CCDC88C, DOT1L, DHX38, MINK1, DLST, SEPTIN9, BRD2, GRK6, PIK3CD, TGOLN2, GLYR1, MED12, SBF1, ARHGEF18, CTDSP2, SRRT, CREBBP, ARHGAP45, ATP2A3, HNRNPUL1, ILRUN, NUP153, POM121C, ABCC1,
EP300, AKNA, KHSRP, ARAP1, DNM2, RAVER1, PRKD2, CIC, HUWE1, TAOK2, ZC3H7B, MDC1, KDM3B, POM121, MYH9, REXO1, PCNX3, FMNL1, NUMA1, INTS1, CABIN1, CARM1, SMG5, EML3, TRRAP,
RERE, MED25, BLTP2, MED15, AKAP17A, U2AF2, SUPT5H, TRAPPC10, INPPL1, TAP2, SP1, ASXL1, SH3BP1, CPSF1, DDX39B, BMF, PTBP1, SF3A1, RAPGEF1, ATP11A, UBP1, RNF44, PRRC2A, INCENP, GCN1,
ADAR, DIDO1, SF3B2, DDX17, STRN4, HNRNPUL2, CLASRP, HTT, GAB2, PKN1, CHD4, MARK2, ASXL2, SETD1A, PRPF8, QSOX2, TGFB1, SNRNP70, DVL3, PHF12, WNK1, ITPR3, SRCAP, SEC16A, KDM4B,
MTOR, EDC4, ATXN7L3, CSNK1G2, AFF1, EEF2, BCL9L, WASH5P, TMEM259, MAPK8IP3, RAB35, KMT2D, ZNF646, ARID1A, HDAC7, TMC6, NEURL4, HCFC1, AC093162.5, GANAB, GGA2, EIF4G1, ZNF609, NOP9, INO80E,
GTPBP1, FBRS, IGF2R, SLC6A6, ATXN2L, CCAR2, ADCY7, LENG8, CHD8, IL4R, SYNGAP1, ILF3, LARP1, PPP6R1, SZRD1, ZMIZ2, KHNYN, CDK11B, PRR12, CMTR1, CHD3, CARD11, KDM6B, JADE2, MAN2A2,
ATG2A, FUS, CNOT3, CAPN15, KLF13, ANAPC2, PIEZO1, PRMT2IP, TMEM63A, USP19, ISY1-RAB43, NBEAL2, CRTC2, MCL1, MED13L, SMG7, SREBF2, USF2, ERF, PATL1, SKI, XPO6, MYO9B, AKT2, XAB2,
SF1, UBTF, ARHGAP4, ATXN1L, NLRC5, ZNF865, ZDHHC5, LDB1, GGA3, UBR4, STAT5B, TAF15, SPEN, SMCR8, PKD1P1, ARHGDIA, CNOT1, DDX42, POLR2A, PRKCSH, CSK, AXIN1, ZZEF1, TET3, WDTC1,
LRCH4, SUPT6H, ARHGAP30, CARMIL2, RPL23AP42, PHF8, MAZ, HNRNPL, DAZAP1, BAG6, KDM5C, EHBP1L1, STAT6, FAM193B, AKAP8L, CHERP, MBD6, ZNF598, NCOR2, MLLT6, ZSWIM8, UPF1, ZNF316, TCF3, BRD1,
GATAD2A, ANKRD52, ULK1, MTA1, GIGYF1, USP36, MEF2D, MOGS, RBM33, CIZ1, ANKHD1-EIF4EBP3, GAK, HNRNPA3, KDM2A, GRK2, ACIN1, TRIM25, FZR1, SMARCD1, EP400, NUP210, ZNF777, ARHGEF2, TEP1, SYMPK,
HIRA, DIAPH1, RP11-564A8.8, ETS1, SNRNP200, PACS1, FBRSL1, SBNO2, DENND4B, TYK2, CPSF7, ARHGEF1, SCAF1, CSNK1D, GMIP, MAPKAPK2, GBF1, ENGASE, SEC24C, SETD1B, TRIM28, TCF20, SYVN1, PLCG1
